Gene list: regulation of blood coagulation
Species: Homo sapiens
Database: Harmonizome dataset GO Biological Process Annotations 2025
Description: Any process that modulates the frequency, rate or extent of blood coagulation. (Gene Ontology, GO_0030193)
Link: http://amigo.geneontology.org/amigo/term/GO:0030193
Set type: biological process
Association: gene-biological process associations from curated gene annotations
Measurement: association by literature curation

Genes (30):
- PF4 (platelet factor 4)
- THBD (thrombomodulin)
- APOH (apolipoprotein H)
- CAV1 (caveolin 1)
- TTF2 (transcription termination factor 2)
- SERPINE2 (serpin family E member 2)
- SERPINE1 (serpin family E member 1)
- THBS1 (thrombospondin 1)
- EPHB2 (EPH receptor B2)
- VTN (vitronectin)
- KNG1 (kininogen 1)
- F2R (coagulation factor II thrombin receptor)
- EDN1 (endothelin 1)
- PLAU (plasminogen activator, urokinase)
- ST3GAL4 (ST3 beta-galactoside alpha-2,3-sialyltransferase 4)
- PLAUR (plasminogen activator, urokinase receptor)
- ADTRP (androgen dependent TFPI regulating protein)
- F12 (coagulation factor XII)
- SLC48A1 (solute carrier family 48 member 1)
- HPSE (heparanase)
- PROC (protein C, inactivator of coagulation factors Va and VIIIa)
- ENPP4 (ectonucleotide pyrophosphatase/phosphodiesterase 4)
- GP1BA (glycoprotein Ib platelet subunit alpha)
- APOE (apolipoprotein E)
- EMILIN2 (elastin microfibril interfacer 2)
- TFPI (tissue factor pathway inhibitor)
- GLMN (glomulin)
- FOXA2 (forkhead box A2)
- EMILIN1 (elastin microfibril interfacer 1)
- F2RL1 (F2R like trypsin receptor 1)
